Gene list: Abnormality of skin morphology
Species: Homo sapiens
Database: Enrichr library DisGeNET
Set type: genes associated with a disease
Resource: https://www.disgenet.org

Genes (12):
- CDKL5 (cyclin dependent kinase like 5)
- SIK1 (salt inducible kinase 1)
- PLCB1 (phospholipase C beta 1)
- SCN2A (sodium voltage-gated channel alpha subunit 2)
- ARX (aristaless related homeobox)
- STXBP1 (syntaxin binding protein 1)
- NTRK2 (neurotrophic receptor tyrosine kinase 2)
- GRIN2B (glutamate ionotropic receptor NMDA type subunit 2B)
- SPTAN1 (spectrin alpha, non-erythrocytic 1)
- ST3GAL3 (ST3 beta-galactoside alpha-2,3-sialyltransferase 3)
- PIGA (phosphatidylinositol glycan anchor biosynthesis class A)
- GUF1 (GTP binding elongation factor GUF1)
